Curated Gene Ontology annotations of one organism
Evidence codes: IDA direct assay; IMP mutant phenotype; ISS sequence or structural similarity

cyclic-nucleotide phosphodiesterase activity (molecular function, GO:0004112)
- 66 (Gene 66 protein): enables, IDA PMID:25307893

hydrolase activity (molecular function, GO:0016787)
- 12 (Endolysin B): enables, IDA PMID:19555454

phosphoric diester hydrolase activity (molecular function, GO:0008081)
- 66: enables, IDA PMID:25307893

single-stranded DNA 3'-5' DNA exonuclease activity (molecular function, GO:0008310)
- 65 (Gene 65 protein): enables, IDA PMID:19028888

thymidylate synthase (FAD) activity (molecular function, GO:0050797)
- 48 (Probable flavin-dependent thymidylate synthase): enables, IDA PMID:18248423; enables, ISS

viral release from host cell by cytolysis (biological process, GO:0044659)
- 10 (Endolysin A): involved in, IDA PMID:24627486
- 12: involved in, IDA PMID:19555454

viral release via pore formation in host cell membrane (biological process, GO:0044660)
- 11 (Holin): involved in, IMP PMID:26471254

Organism: Fromanvirus D29
